GO term: thyroxine 5-deiodinase activity
Species: Rattus norvegicus
Database: Gene Ontology annotations
Description: Catalysis of the reaction: 3,3',5'-triiodo-L-thyronine + iodide + acceptor + H+ = L-thyroxine + acceptor-H2.
Identifier: GO:0033798
Synonyms: inner ring-deiodinating pathway
Parent terms: is a oxidoreductase activity, acting on X-H and Y-H to form an X-Y bond
Aspect: molecular function
Evidence codes: IEA electronic annotation; ISO sequence orthology; ISS sequence or structural similarity

Genes annotated directly (3):
- Dio1 (iodothyronine deiodinase 1): enables, IEA; ISS; ISO
- Dio3 (iodothyronine deiodinase 3): enables, IEA; ISS; ISO
- Dio2 (iodothyronine deiodinase 2): enables, IEA; ISO
